Gene list: PMC6447777 F2
Species: Homo sapiens
Database: Enrichr library PFOCR Pathways 2023
Study: PMC6447777
Set type: genes read from a pathway figure of a published paper
Resource: https://pfocr.wikipathways.org/

Genes (10):
- IRAK4 (interleukin 1 receptor associated kinase 4)
- PTEN (phosphatase and tensin homolog)
- FGF2 (fibroblast growth factor 2)
- TLR4 (toll like receptor 4)
- SRF (serum response factor)
- PTGDR (prostaglandin D2 receptor)
- JAG1 (jagged canonical Notch ligand 1)
- CCN2 (cellular communication network factor 2)
- REST (RE1 silencing transcription factor)
- MSC (musculin)
